retinitis pigmentosa 70
Homo sapiens, Alliance of Genome Resources disease annotations

A retinitis pigmentosa that has material basis in mutation in the PRPF4 gene on chromosome 9q32.

Identifier: DOID:0110392
Synonyms: PRPF4-related condition; RP70
Parent terms: is a autosomal dominant disease; is a retinitis pigmentosa
Evidence codes: IAGP association of genotype and phenotype

Associated genes (1):
- PRPF4 (pre-mRNA splicing tri-snRNP complex factor PRPF4): implicated, IAGP
